# il13

Organism: Homo sapiens
Source: Harmonizome dataset GeneRIF Biological Term Annotations
Set type: biological term
Association: gene-biological term associations from literature-supported statements describing functions of genes
Measurement: association by literature curation

Interacting selectively and non-covalently with the interleukin-13 receptor. (Gene Ontology, GO_0005144)

Genes (132):
STAT6, MUC5AC, TGFB2, TPT1, IL17A, CTLA4, HBEGF, IL19, TNF, MIR155, P2RY6, IL13RA1, CCN2, CD14, JAK1, IFNG, GATA1, MCAM, ADORA2A, PRKCD, S100A8, VEGFA, IL33R, PTGES, IL15,
IL7, IL22, FUCA1, CYP27B1, IL4, ADORA2B, MIRLET7A1, TNFSF4, CCL18, OPRM1, AQP5, IRS2, MMP7, GCNT1, CCL22, CFTR, ELAVL1, C3, RASGRP4, MMP2, TGFB1, GATA3, FLT1, IL6, CCL17,
ATF2, IL12A, PDE4D, IL10, LIF, NFATC1, IL31, IL27, CCL2, JAK2, NFATC2, ICOSLG, PIK3CA, MYB, BDKRB2, IL2, IL13RA2, AKT3, EGFR, IL5, MMP9, PTGDR2, ILF3, IL33, TBX21,
SPINK5, PLD1, CCL11, MMP13, IL13, CRP, SUMF2, CCL26, KCNN4, CXCL12, TSLP, SPDEF, PTGS2, E2F6, IL3, BDKRB1, TLR2, IL12B, CD28, FUCA2, IGHE, NR3C1, KMT2A, FLG, TNFRSF11B,
IFT54, CD200, CYSLTR1, DUOXA2, NFKB1, IGES, COL1A1, IL4R, IL2RG, IFNL1, CXCL8, CLCA1, ILF2, KLK7, IL9, CAMP, CLEC16A, IVL, IL16, MUC2, PPARG, CRLF2, ITGA2B, ADIPOQ, MAPK1,
XRCC6, TYK2, VCAM1, CCL5, IL25, FOXJ1, IL17C
